Organism: Canis lupus familiaris
Source: Gene Ontology annotations
Aspect: biological process
Evidence codes: IEA electronic annotation

Genes annotated directly: involved in, IEA (4):
- ACAT1 (acetyl-CoA acetyltransferase 1)
- ACLY (ATP citrate lyase)
- CROT (carnitine O-octanoyltransferase)
- HMGCR (3-hydroxy-3-methylglutaryl-CoA reductase)

Further genes annotated to more specific terms (12):
NUDT19, ACOT7, PANK3, PANK2, NUDT8, COASY, DCAKD, PPCS, PANK4, PANK1, NUDT7, PPCDC

GO term: coenzyme A metabolic process
The chemical reactions and pathways involving coenzyme A, 3'-phosphoadenosine-(5')diphospho(4')pantatheine, an acyl carrier in many acylation and acyl-transfer reactions in which the intermediate is a thiol ester.
Identifier: GO:0015936
Synonyms: CoA metabolism; coenzyme A metabolism
Parent terms: is a nucleoside phosphate metabolic process; is a sulfur compound metabolic process; is a purine-containing compound metabolic process
Child terms with annotated genes: coenzyme A biosynthetic process (10); coenzyme A catabolic process (3)
